Organism: Homo sapiens
Source: Harmonizome dataset Roadmap Epigenomics Histone Modification Site Profiles
Set type: histone modification site profile
Association: gene-histone modification site profile associations by modification of histone near gene in cell or tissue
Measurement: histone DNA-binding by ChIP-seq

Genes (434):
AARS2, ABCB9, ABI3, ABLIM1, ACOT2, ACP3, ADAMTSL1, ADH1C, ADORA3, AK8, ALDH2, ALPK1, AMT, ANAPC5, ANGPTL1, APH1A, ARGFXP2, ARGLU1, ARHGEF6, ARMCX3, ASB13, ASB5, ASB8, ASL, ATP2B1,
ATP5MGL, ATP6V0E2, B3GNT6, BACH1, BCL2A1, BDP1, BFSP2, BICRAL, BLID, BLOC1S4, BMAL2, BTN2A2, C14orf93, C22orf39, C8G, CALHM3, CALHM4, CALHM6, CAMK1G, CAND2, CCL27, CD160, CD302, CD69, CD96,
CDC50CP, CDC6, CDK14, CDR2L, CHMP4B, CLNS1A, CMAHP, COA7, COLEC10, COLGALT1, COLQ, COPRS, CPA4, CPN2, CRYAB, CRYM, CTAGE1, CXCL8, CYB5R4, DBF4B, DCSTAMP, DCTN4, DCUN1D5, DENND1A, DENND6A,
DHRS7, DHX32, DNAH5, DNAL4, DNMBP-AS1, DOHH, DOP1B, DPH3P1, DSTYK, ECT2, EDNRA, ERCC3, ETV2, EXOC3L1, EXOC6B, FAM184A, FAS-AS1, FBXO22-AS1, FBXW4, FBXW5, FCRLA, FCRLB, FGF1, FOLR3, FURIN,
GALM, GATB, GBF1, GBP3, GDF9, GIGYF2, GLIPR1L1, GLIS1, GLIS3-AS1, GNAT2, GNE, GNG2, GNGT2, GORASP2, GPATCH2, GPI, GPR183, GPR21, GPR52, GPRC5D, GRIK2, GTSF1L, HBBP1, HBD, HCG18,
HGD, HK2, HMGCS2, HNMT, HOPX, HPR, HSPB2, HSPB2-C11orf52, HTR1D, IFI27L2, IFI44L, IFRD1, IFTAP, IGFN1, IKBKG, IL1B, IRAG2, ISLR, ITGB1BP2, ITGBL1, JPT1, KANSL3, KCNN4, KDM6B, KDM8,
KIF3A, KISS1, KLHL41, KNSTRN, KRCC1, KRT10, LACTB, LARP1, LCA5L, LDHAL6B, LIMA1, LINC00102, LINC00161, LINC00426, LINC00460, LINC00474, LINC00486, LINC02909, LOC100128714, LOC100129931, LOC100131635, LOC100287036, LOC100507156, LOC145474, LOC148696,
LOC152225, LOC283299, LOC285626, LOC440028, LOC643733, LOC644838, LOC645434, LOC646999, LOC653653, LSM12, LSMEM1, LYPD3, LYVE1, MAFF, MAP4K1, MDFIC, MED6, METTL17, MGC15885, MIR103A2, MIR103B2, MIR107, MIR1207, MIR122, MIR1231,
MIR1266, MIR1272, MIR1307, MIR130B, MIR136, MIR17, MIR181B2, MIR18A, MIR197, MIR19A, MIR19B1, MIR20A, MIR2117, MIR221, MIR222, MIR3064, MIR30B, MIR30E, MIR3136, MIR3145, MIR3148, MIR3160-1, MIR3160-2, MIR32, MIR3200,
MIR329-1, MIR329-2, MIR345, MIR34A, MIR3591, MIR3618, MIR380, MIR3936, MIR3973, MIR3975, MIR3978, MIR4256, MIR4271, MIR4280, MIR4295, MIR4312, MIR432, MIR4439, MIR4503, MIR4645, MIR4700, MIR4708, MIR4711, MIR4715, MIR4720,
MIR4774, MIR4799, MIR485, MIR487B, MIR548AD, MIR554, MIR570, MIR573, MIR623, MIR668, MIR92A1, MIR942, MIRLET7A2, MLC1, MMP10, MRPL3, MT1L, MTMR6, MYCT1, MYH16, NAGLU, NAPB, NARS2, NAV2, NDFIP1,
NDST1, NEDD9, NEIL3, NLRC5, NPHP1, NREP, NRON, NRSN2, NUP37, OPN4, OR2F2, OR51T1, OR6Q1, P3H2, PAFAH1B3, PCDHGC5, PDE1A, PFDN1, PGM1, PGPEP1, PGRMC2, PIK3CG, PIP5K1C, PKP3, PLEK2,
PLSCR2, PNMA1, POGLUT1, POLR2M, POMGNT1, PPP1R1C, PPP5C, PRAG1, PRKD3, PRR19, PSMC2, PTGS1, PTPN22, PUS7, RAB18, RAB29, RABIF, RAD54B, RBM41, RBM5-AS1, RCBTB2, RFFL, RND1, RNF2, RPL17,
RPL17-C18orf32, RPL23AP32, RTL1, RTP2, SARS1, SBSN, SCARNA18, SCOC, SCP2, SCPEP1, SEC22A, SH3TC2, SLC25A26, SLC25A3, SLC68A1, SLC8A1, SLC9A9, SLF2, SMAP2, SMIM3, SNORA30, SNORA50A, SNORA51, SNORA6, SNORA67,
SNORA74B, SNORA7B, SNORD103C, SNORD114-16, SNORD114-20, SNORD114-21, SNORD114-26, SNORD114-6, SNORD119, SNORD121A, SNORD127, SNORD1A, SNORD21, SNORD36A, SNORD36C, SNORD44, SNORD52, SNORD53, SNORD59B, SNORD67, SNORD78, SNORD79, SNORD80, SNORD87, SNORD99,
SPACA9, SPMIP6, SPPL3, STARD13, SYT16, TAMM41, TAS2R13, TAS2R4, TBC1D20, TBX19, TCF4, TFIP11, TFRC, TGM4, THUMPD2, TIGD2, TIPRL, TLCD5, TLR1, TM4SF20, TMEM108, TMEM219, TMEM244, TMOD3, TMPRSS11D,
TOR1AIP2, TRAP1, TRIM66, TSLP, TSPAN3, TSSK4, TYW2, UBA1, UBE2L3, UBXN1, UFC1, UGT2B7, UTP23, VIT, VNN3P, VPS39, VWA3A, WDR47, WDR48, WDR76, WHAMM, WIPI2, ZC3H4, ZMYM4, ZNF222,
ZNF474, ZNF484, ZNF503-AS1, ZNF527, ZNF620, ZNF721, ZNF771, ZNF862, ZNHIT3

Set: H3K9me1_IMR90
